GO term: transcription initiation at mitochondrial promoter
Species: Canis lupus familiaris
Database: Gene Ontology annotations
Description: A transcription initiation process that takes place at a promoter on the mitochondrial chromosome.
Identifier: GO:0006391
Synonyms: transcription initiation from mitochondrial promoter
Parent terms: is a mitochondrial RNA metabolic process; is a DNA-templated transcription initiation; part of mitochondrial transcription
Aspect: biological process
Evidence codes: IBA biological aspect of ancestor; IEA electronic annotation

Genes annotated directly (4):
- TFB1M (transcription factor B1, mitochondrial): involved in, IBA; IEA
- POLRMT (RNA polymerase mitochondrial): involved in, IEA
- TFAM (transcription factor A, mitochondrial): involved in, IBA; IEA
- TFB2M (transcription factor B2, mitochondrial): involved in, IEA
